# WP_IL_2_SIGNALING_PATHWAY

Organism: Mus musculus
Source: MSigDB 2026.2.Mm, WikiPathways

IL 2 signaling pathway

Members (76):
Akt1, Bcl2, Cbl, Cd53, Chuk, Cish, Creb1, Crk, Crkl, Eif3b, Eif4e, Ets1, Ets2, Foxo3, Fyn, Gab2, Grb2, Hsp90aa1, Icam1, Ifna1, Il2, Il2ra, Il2rb, Il2rg, Irs1,
Irs2, Itm2b, Jak1, Jak2, Jak3, Kras, Lck, Lyn, Map2k1, Map2k2, Mapk1, Mapk14, Mapk3, Mapk8, Mapk9, Mapkapk2, Mknk1, Mtor, Nfkb1, Nmi, Nr3c1, Pik3ca, Pik3cb, Pik3cd, Pik3cg,
Pik3r1, Pik3r2, Plcb1, Prkcz, Ptk2b, Ptpn11, Ptpn6, Rack1, Raf1, Rela, Rps6kb1, Shb, Shc1, Socs1, Socs3, Sos1, Stam, Stam2, Stat1, Stat3, Stat5a, Stat5b, Syk, Tert, Vav1,
Ybx1

Exact source: WP450
